Organism: Homo sapiens
Source: Enrichr library Rummagene signatures
Set type: gene sets mined from supplementary tables of open-access papers
Resource: https://rummagene.com/

Labelled down (171):
RUVBL2, RPLP0, SAV1, RBM14-RBM4, RBM14, TRIM8, SALL2, SAMHD1, SMO, MTA2, EIF2AK3, MLLT1, MTA1, RPL9, TCF7L1, SETD7, PYHIN1, SMARCB1, TARBP2, ZBTB16, NFKBIL1, NFIA, ZNF420, MAVS, SFPQ,
ZNF880, NOS1, TP53INP1, ESR1, PPRC1, PRCC, HOXB2, TARS2, LGR4, KDM6A, SIRT6, PRKDC, TRIM11, SCRT2, SRPK1, TOB2, ZNF655, TSKU, NUP85, PSMB10, F2RL1, UBXN2A, SMYD3, POLR2H, ZNF219,
LSM14A, SMARCD3, PLA2G1B, TCF3, ZNF768, KAT5, LANCL2, SIX3, RLIM, PAWR, SMAD6, PDPK2P, MYBBP1A, TET2, RNF41, RAF1, MECP2, F2, SMARCA2, DNM2, TADA3, NACC1, SF3B4, PLA2G10, HSF1,
HCFC1, RNF25, USP16, MKNK1, HNRNPR, KANK2, GTF3C1, RNF40, TRIB2, NR5A2, SRCAP, NEDD4L, RGS2, PKIG, MED12, ZMIZ2, ITGA6, RPLP0P6, P2RY1, EP300, IRF7, NR2F6, JUN, LEPR, SOX8,
STAT1, MKNK2, RNH1, SMAD1, TAF11, NKX6-1, MAML1, PTK2B, TOP1, POLD1, SPRED2, TSPAN8, NCOA2, MET, SORBS3, MYBL2, TCEA3, HIF1A, WWC1, SLC9A1, THRAP3, CRY2, VTN, PINK1, TEAD4,
NR2F2, MNT, ORC1, TBL1X, MED1, PTPN22, TRAF7, NAA60, TRADD, PIM1, ZFP36, F12, PTPA, TNFRSF1B, PDPK1, ZBTB7A, LMNA, MACROH2A2, MNDA, U2AF2, LTF, STK16, FABP4, SUB1, WDR5,
TGIF2, GTF2H4, INPPL1, ZNF598, OTUD7B, OTX1, TAF6, RB1CC1, HIRA, PRKD2, YAP1, IRF6, HMGA1, NPNT, RHOG, LEFTY1, ILK, NFE2L3, RBPJ, TBL1Y, TAF15

Gene list: PMC6547541-13059 2019 1713 MOESM2 ESM.xlsx-PageRank DN-Unnamed 39
Study: PMC6547541
